Phenotype: diffuse nucleus inferior lobe
Species: Danio rerio
Database: ZFIN single-gene phenotypes, by affected structure or process
Description: Diencephalic nucleus which is part of the inferior lobe of the hypothalamus and consists of masses of small cells presumably migrated from the periventricular cell masses. From Neuroanatomy of the Zebrafish Brain.
Identifier: ZFA:0000193
Synonyms: diffuse nuclei; DIL
Parent terms: is a diencephalic nucleus; part of inferior lobe
Aspect: zebrafish anatomy

Genes whose perturbation gives this phenotype (1):
- dyrk1aa (dual-specificity tyrosine-(Y)-phosphorylation regulated kinase 1A, a): (increased amount) dyrk1aa<krb1/krb1> ZDB-PUB-171013-11
